cytochrome P450 oxidoreductase deficiency
Mus musculus, Alliance of Genome Resources disease annotations

A steroid inherited metabolic disorder that is characterized by combined deficiency of P450C17 and P450C21 and accumulation of steroid metabolites and that has material basis in homozygous or compound heterozygous mutations in the POR gene, which encodes cytochrome p450 oxidoreductase, on chromosome 7q11.2.

Identifier: DOID:0080925
Synonyms: congenital adrenal hyperplasia due to cytochrome P450 oxidoreductase deficiency; disordered steroidogenesis due to cytochrome P450 oxidoreductase deficiency; DISORDERED STEROIDOGENESIS DUE TO POR DEFICIENCY
Parent terms: is a autosomal recessive disease; is a steroid inherited metabolic disorder
Evidence codes: IEA electronic annotation

Associated genes (1):
- Por (cytochrome p450 oxidoreductase): implicated via orthology, IEA based on POR (Hsa)
